Organism: Homo sapiens
Source: Harmonizome dataset Klijn et al., Nat. Biotechnol., 2015 Cell Line Gene Expression Profiles
Set type: cell line
Association: gene-cell line associations by differential expression of gene across cell lines
Measurement: gene expression by RNA-seq

High expression (1640):
BMS1P20, SP110, POU2F2, FBXO41, SAMD9L, PTAFR, TTC21A, AKAP17A, SPACDR, PUDP, PNKD, DOK3, TNFRSF13C, GEN1, MAP4K1, HIVEP3, NFKBIE, DUSP2, SNORD45B, SEPTIN6, GMIP, ITGAX, SAMD10, PPIG, SP140,
LOC339666, DLEU2L, MYD88, ZRANB2, UHRF2, SYTL1, ZRSR2, MIOS, CD72, SRSF7, SLC39A9, RHOBTB2, CCDC18, EGR2, PRDM2, MAST3, SLC11A1, STAT4, PRPF39, AGER, ZBTB32, SRSF11, EBLN2, CEPT1, RPL29,
LOC390937, SESN2, SP100, TRAPPC2, RPL32P3, RPL37, TRIM69, KDM4C, HLA-H, SLC23A1, CLCN6, SIGLEC10, RBBP6, VMA22, LMO4, NOP58, IMP4, PDE7A, SNORD38A, THUMPD2, MX1, SNORD46, ZNF335, UBXN11, CWC22,
SHFL, RIC1, HLA-L, PSD4, ELK4, LOC100131655, INTS6L, RASGRP3, TLR9, MTF2, ASMTL-AS1, FCHO1, RPS29, TESK1, RPL14, MOV10, SRF, MUSTN1, OFD1, ANGPTL6, TTLL3, MIR4667, ZFX, PSMB9, CRYBB2P1,
RPS19, SNORD19B, RPL11, SNORD45A, REV1, PIK3CD, TRIM22, RBM5, MOB1A, NPPA-AS1, P2RX5, GBP2, GEMIN8, PUS10, PCF11, ARHGAP30, SLC2A5, SNORA26, SOCS1, STS, SETD2, SS18L2, FNBP4, MIIP, HSH2D,
DDX3X, GPCPD1, ZNF767P, PRDM15, FLVCR1-DT, GNL3, LOC100130157, LOC100131564, AKNA, HDAC10, SLC25A12, CNOT9, SLC7A5P1, STIMATE, WDSUB1, MIR186, VCPKMT, DCAF17, ACP4, LOC100133091, SMG1P1, PTGER4, TFEB, LOC389906, MTHFR,
TCEANC, ZNF586, CHD1, RBM15, EFCAB12, SMAP2, SCIMP, PMS2P3, TBC1D22A, GEMIN2P2, LINC00652, ZDHHC18, WDR33, GCSAM, SNORA9, SLC35D1, IFI16, SNORD19, FCMR, ZNF800, LOC100505942, DZANK1, HMCES, ASMTL, RPL32,
DRAM2, C1D, EBLN3P, QRICH1, LOC100130950, PRKCE, TZMP1, CLEC2D, STARD4, RPS8, FBXO46, SGSM3, ZNF92, LOC729162, DCAF1, TRANK1, PMS2CL, RPL37A, ZNF789, TBX21, STIMATE-MUSTN1, TLK1, RPL23A, ITIH4, WASH7P,
LIPT1, TREX1, LRRC37A2, SMG1P3, ACAP1, C1orf220, MX2, CLUHP3, TCF3, SRRM1, SNORD45C, CD83, PRKRIP1, ST6GAL1, RPL36, SDHAP3, RPL10A, DBI, LOC100630923, PPM1K, REL, CD37, SCART1, RPL28, RBM6,
INSR, CHKB-CPT1B, CD79A, ICOSLG, GBP1, TXLNG, GM2A, EEF1B2, ZBTB17, ANKRD44, NFATC1, UBE2L6, RAB3GAP2, NPPA, PARP9, THRAP3, HMGCR, BTG2, PILRA, TASOR, ZNF137P, TBC1D10C, DMTF1, LOC100287329, TXLNA,
SEMA3F-AS1, SNHG15, CYFIP2, KDM6A, CHKB, ZNF550, MT-TA, HLA-DOB, MED26, USP30-AS1, ZNF182, TAP2, EPS15, IFI30, TSGA10, LOC374443, PNPT1, CARMIL2, TSLIG1, KLHL18, NUB1, BCL7A, LAP3, GNMT, LAPTM5,
ZNF142, C21orf91, ZNF548, HSPA6, ANKRD31, SNORD36B, CEP83, PHEX, IQCB1, RELB, UCN, ADO, RPL31, RBM5-AS1, FAM86HP, SLC25A6, TOR3A, ZC3H8, PARP10, LIMD2, MIR1909, LINC00852, RPL26, HLA-DMA, LRIG2,
MYSM1, LAMB2P1, SUB1, CBLN3, RUBCN, FBXO10, TMEM131, RPL34, CD101, TRIM25, FCHSD2, CMTR1, PNRC2, ARL5A, RABGAP1L, BACH2, ARPC4-TTLL3, MEF2B, UBE2E1, RFTN1, MT-TC, BORCS8-MEF2B, FAM162A, SLC16A1-AS1, ARID4B,
NIN, SMG1P5, LINC-PINT, EVL, RASSF2, RFX5, GHRLOS, STAT1, MT-TF, FOXN2, BMP2K, PTPN18, SNORA7A, RAB9A, MT-TY, RCL1, MAP4K2, WSB1, C2orf42, SH2B2, LOC100289561, ITGAM, CCDC69, SNORA81, PAN3-AS1,
ZDHHC21, OAS2, LYSMD2, ALDOC, LOC100270804, DTX2P1-UPK3BP1-PMS2P11, DNAJC27, CD27, ARRDC3-AS1, ISG20, SNORD81, SLC4A9, MIR922, ZNF589, SMG1P2, PXK, BIK, TMEM131L, NFX1, PMS2P1, GPER1, UBE2E2, WIPF1, ENTPD1-AS1, SNORD68,
LY6G5B, IRF9, SCARNA9, MIDEAS, SNORD79, LOC100506235, CPT1B, REM2, ZNF266, C21orf91-OT1, VAMP1, LPAR5, PER1, ARHGEF1, UBAP2, CCDC88A, TRIM26, CD27-AS1, ZKSCAN8P1, TRAF1, OGT, TMEM243, PRKD2, HLA-E, FAM87B,
ZFP69, PIP4K2A, DNHD1, FREY1, GTPBP6, EIF2AK2, CPNE5, MOB3A, LOC653160, INPP5B, SPDYE3, LINS1, LRRC39, SMG7, LRIF1, DDX20, ATP8B5P, MAT2A, SSH2, CIPC, PPP1R35, TRAF3IP3, DUSP28, CD74, HCP5,
CTAGE7P, RPL35A, THAP9-AS1, PPAN, SNORA62, RABEP1, ZNF101, PHF11, RPL22, ZFAND4, TENT2, MASP2, CCER2, ISG15, ENTPD1, HIP1R, ARPC2, APOBEC3D, NFKBID, PPP4R3B, SLC25A36, ZNF318, STAT5B, RERE, PLCXD1,
EDEM1, PPM1M, B3GNT2, PPAN-P2RY11, STIM2, LTB4R, GNG7, FASTKD3, PIK3AP1, PPP4R2, RWDD3, SNORD104, CTSS, DEF8, ADAR, ZNF383, LPAR2, TNFSF9, SREBF2, CD58, PVRIG, FBXL12, BIRC3, POM121C, PMS2P2,
RRN3P3, MIR1248, RNF19B, NLRC5, ADORA2A, TRABD, CCNL1, AFTPH, C3orf62, PSMD6-AS2, STK17B, MAPKAPK2, SNORA48, TUT4, HLA-G, RAPGEF1, IZUMO4, GRK3, RPS4X, HCLS1, ZNF267, LINC00926, ZSCAN32, TEC, RPS27A,
FAM229A, MIR600HG, PPARGC1B, SNORA63, CCDC66, SGPP1, TEX22, IL16, TUSC2, RINL, SP140L, PMS1, GSTM1, MSL3, PGBD4, RAB8B, ITSN2, CD22, RPS23, KCTD18, HLA-DMB, ASPHD2, LINC00471, SNORD10, ZC3H11A,
DYNC2LI1, CXCR5, NUP42, TSPYL2, ANKRD34A, PATL2, RALGPS2, UBE2G1, TMEM38A, DDHD1, ATXN7, SF1, C2orf81, PARP8, ZBTB25, CNTRL, CNOT4, PSMB8, LOC100506124, HMGCS1, GPSM3, FHIT, PTPN6, SNORD48, NRN1L,
POPDC2, CARINH, ZNF107, FNBP1, LOC100130172, LINC01311, DENND4B, UVRAG, TMEM39B, SETX, SNORD32A, CFAP96, CIMAP1B, CLK1, MEF2A, SNORA64, MRPL44, SLC23A3, DLEU2, SNORD20, TRIM34, SRSF6, SEPTIN1, NEIL1, TRMT13,
KRABD3, PMAIP1, SNORD44, MAN2B1, NSMCE3, SNORD35A, LOC653739, NICN1, WRAP73, CXorf38, ZCCHC7, RFESD, BUB1, SNORA67, LNPEP, LOC285074, BARD1, WDR36, SFPQ, ZNG1A, ACTR3, SCARNA16, RABGGTB, PARP14, SNORD47,
FNDC8, CORO1A, PLAC8, UBA52, FERMT3, PRKAR2B, CCDC12, GAS5, PPFIA4, FCHSD1, DENND11, SEMA4A, HMGA1P8, OVGP1, CSK, PPM1A, CYTH1, ZNF506, PLCG2, LOC100289495, QPCTL, CCDC88B, SAMD13, JAK3, PELI1,
SNORD2, P2RY11, RAC2, EIF2AK3, SNORD33, C19orf38, RPS9, LIPT2, CEP85L, RPS6, SNORA4, PPP1R21, KYAT3, TMPRSS9, DNAI7, DNAH17, PTPRCAP, RPS6KA1, SIPA1, CTRL, IGFLR1, TRIM21, RPS27, GTF2H2, FBXO42,
ZBTB48, BTAF1, SYVN1, KIAA0040, SCARNA15, SAPCD1, WAS, DENND1C, CCT6A2P, NFKB1, ELL3, U2SURP, CHAC1, DDX60, ZNF708, SNORD139, TNFAIP8, SERHL2, SNORD78, NLRC4, ARMH1, DORIP1, CREB5, IFIH1, CARM1,
PARP12, TRIT1, SMU1, RPL19, ZNF251, PROX2, MAP2K6, GTF2H2C_2, SNORA6, FAM107B, CDC42, SOWAHD, MYH3, LGALS9, SNORD55, NHLH1, CAMK2D, FBXW7, STARD4-AS1, NBEAL2, ROCK1P1, PSME2, RB1, NAPSA, TAP1,
PARS2, KIF21B, SIDT1, TNK2-AS1, FAM53C, CEP120, APOBEC3F, POGLUT1, NOP53, ZNF571, NT5C3A, BCAS4, PLCL2, COMMD6, TBCA, SNORD76, ATF4, ZNF746, NBPF3, PKIG, MGC72080, DNAH1, ATP8A1, RBM25, PRPF40A,
PTEN, MIR600, LTB4R2, MIR4658, ZMYM6, LOC644961, ZNF12, HELZ2, AGBL2, MARCHF1, GSTA4, RAB3GAP1, SMIM45, LOC653712, GHRL, ZNF773, GRIN2C, NEK9, CELF6, SNORA5C, GLIDR, HLA-B, KLRA1P, HVCN1, KMT2E,
ZNF141, ZSCAN20, LOC100505951, SNHG3, SPAG8, CCNT2, IRF1, RPS13, TLR1, ZRANB2-AS1, ITPR1, RNF31, STRBP, MKNK2, USP15, WDR43, MYH7B, NLRC3, MT-TN, PTPN7, E2F5, ZNF441, GTF2B, LOC100506459, YJU2B,
EIF2D, MTERF1, DCAF12, MAP3K8, MUS81, CLDN15, GCNA, ZNG1B, TMC8, TMEM86B, TNFAIP3, RAPGEF6, DTX3L, ARIH2, NRL, MDFIC, SYNGAP1, RAB4B, ZMAT3, RASSF5, POLR1HASP, TSSK3, HEATR5B, STARD7, CARMIL3,
ZBTB5, LOC100289230, SHOC2, ZNF324, RPS18, PLEKHA2, PSIP1, PSTPIP1, LOC100289511, SLC41A1, ANKAR, LOC401320, RAD17, ZNF543, MBNL1, SHLD1, VHL, RHBDL1, FUBP1, RBM12, GGA2, KCNN3, POM121, TMED8, MEF2D,
ASIP, TBX19, ZNF83, SNORA73B, SRP54-AS1, SNORD5, STARD7-AS1, ATP6AP1L, MIER1, ST6GALNAC6, FLJ21408, RPL18, MAP3K4, WEE1, ANKMY1, ZBTB1, EML2-AS1, NSUN5P1, SNHG4, ZNF85, LOC100128164, ZHX2, LCP1, RASGRP1, EFCAB13,
EIF2S3, TRMT10B, RMDN2, MLH3, WARS1, RBM26-AS1, PGAM2, FAM133B, BCL2L11, STAG3L2, SNORA41, TCERG1, PPM1N, AKT2, RBM39, KCNAB3, RSBN1L, KCNJ14, SSBP2, PBX2, PML, PSMB8-AS1, ZNF529, MIR4271, RYBP,
IRF2, CCDC28B, STK40, BCL2A1, ESR2, FAM86JP, YY1AP1, MED10, YJEFN3, TAS1R3, S1PR2, SNORD69, LRP5L, RNF38, KLHL12, REXO1, SLC25A46, WDCP, RNPC3, SEMA7A, FCRLB, SNORD34, SNORD58A, BFSP2, CCDC50,
NDUFAF7, ANKRD13C-DT, GRB2, CAPZA1, TSSK6, SLC71A1, ASIC3, LOC644794, SUZ12P1, CHD2, ST7-OT4, SNORD37, ZNF169, RPL35, ADORA2A-AS1, IL4I1, SNORD94, SNX32, LOC728743, PJVK, SNX25, SNORD77, LOC283693, ARL14EP, SLC7A5P2,
MTMR12, ATP2A1, CSRNP1, KBTBD8, MIR3614, GCFC2, SNORD52, LRRK1, ANKRD36B, PDZD2, WHAMMP1, DRC2, ZNF837, BCL6, GPR155, RBMXL1, ZNF554, MARCHF7, ITGB7, PARP11, GRAMD1A, LOC100129781, MTHFD2, EPM2AIP1, HCST,
EWSR1, SLFNL1, SNORD59A, LINC00265, HLA-J, RAB43, CASP9, TRAK1, SNAI3-AS1, ZNF700, PBX4, ZCCHC2, ARHGAP17, KDM5C, ZKSCAN4, DCK, LRRC56, ANKRD49, LTB, LOC150776, RAB30, IFT57, CYP2R1, SWAP70, LOC100129104,
C1orf162, LIPE, MRTFA, CATSPERE, ZNF17, SASS6, C10orf143, RPLP2, ZNF547, IFIT3, GIPR, ZNF276, C17orf100, AMT, SNORD51, ZNF275, LOC644656, INSIG1, TATDN3, IFIT1, SRSF10, CCDC174, EEF1G, KCNMB4, ZNF563,
NEK8, WDTC1, ZNF738, SREK1, TOPORS, SNORA73A, MYO1G, PHYKPL, MIR761, CPSF6, GPHRA, RANBP6, ZGLP1, SNORD36C, TMEM123, UPB1, ZNF655, TAF1D, PHACTR1, TMEM69, CHKB-DT, GAS6-AS1, KCNIP2, AK2, GCC1,
PIK3C2B, RNF220, LOC100508408, SORL1, MSH5-SAPCD1, NR4A3, AGBL3, SLC60A1, APOL3, PCNP, NCOA3, PPP6R1, POLR2D, GZF1, ETS1, UCP2, IQSEC1, DDX17, RIMOC1, LOC648771, HSD17B7, SLC25A38, MT-TL1, CDV3, TGIF2,
TLE6, MYO15A, GPN2, FAM117A, COX7C, TRAF5, ZNF839, DNLZ, PNCK, ZNF608, ZNF493, ADM5, UBTF, OSBPL9, CLK4, ARHGAP9, PAN3, ARID3B, MIF, HESX1, TSC22D4, YTHDF2, MSL2, CDCA8, SNORA8,
MIR106B, IFITM1, SDCBP2-AS1, CCDC39, ZNF76, HCG27, KIF28P, KDM6B, SLC25A33, ZNF14, RHOG, CCDC146, ATE1OSP, MIF-AS1, ZNF816-ZNF321P, TMEM259, PHKG1, INE1, LOC100130705, DENND4A, TANK, DRD4, TTN, B2M, SNHG1,
ODAD4, DNAJB13, LOC100506023, TNFSF4, USP25, NISCH, ZNF654, MSH5, CYBC1, DNAJB9, ORAI2, BRD4, RNGTT, ZNF264, UCP3, EPB41L4A-AS1, DNPEP, ZNF321P, RAP1A, CD99P1, ZNF136, SNIP1, SMC6, ERO1B, GORASP2,
MDM4, DGKZ, SNX11, ZNF658, PPP2R5C, SLFNL1-AS1, NGLY1, PIK3CA, ZNF398, RRP7BP, ARHGAP45, TRAIP, ATP1A3, SNHG21, MIR3916, LRCH1, KCNIP2-AS1, RPS15A, ZNF2, SRRT, ATAD2B, SEMA4D, ZNF439, AKAP13, WDR75,
PYCR2, SNORD27, RBM38, ZNF18, NPIPB11, MYCBP2, FAHD2CP, IL15, POT1, LOC100291105, SH3KBP1, C20orf204, TTC14, THEMIS2, CCDC88C, FAM76A, TIFA, KCND1, IFT74, TMEM161B, SMARCD3, MAP3K1, ZNF559-ZNF177, SAP25, UBP1,
RPS21, CLASRP, TCAP, PNN, TYK2, SCNN1D, ITGB2, LOC100132356, DOCK10, OAS1, TSC22D3, ACTR2, SPMIP4, ZNF273, GPATCH8, ZNF721, RGS14, PPP1R8, SNORD18A, AMY2B, MIR4426, SNORD4A, FLT3LG, ZNF559, PUM3,
SRSF2, IWS1, BRAF, SNORD28, SNAI3, KIF9-AS1, EFCAB7, MR1, PRKD3, AGAP5, SYMPK, KLHL15, OXCT1, NSUN5P2, SNORD38B, WDR41, FMO4, C6orf163, MZT2B, ANKRD33B, IL18BP, CCNL2, HLA-C, PRPF38B, SEPTIN7P2,
MIR4453, LAT2, MSS51, GAS5-AS1, LRRC70, ZNF593, CBX3P2, RPL27, SNORD29, LENG8, PSMB10, NLRP1, MIR423, GARS1, DNAJC10, DUSP11, BIRC6, KDM2B, THAP2, C1orf50, SH3BGRL, PCGF5, ZNF296, CERS4, ZNF684,
LOC100507250, MCUB, STX18-AS1, C2orf76, RCC2, NFKB2, MNMIP1, PSME1, TRAPPC2B, RPL5, DHRS4L2, CIRBP-AS1, HELB, ASNS, ALPK1, ATP2B1-AS1, C5orf34, AURKC, RESF1, ZC3H4, LOC100506548, CRTC2, ZCCHC10, PMS2P9, MATN1,
PILRB, SPEN, UBA7, MT-TW, PGBD2, LOC100506354, SCAF4, SREK1IP1, ZNF701, RGS19, SNHG20, TRIM38, ZNF431, SRSF5, UBOX5-AS1, ADAT2, PIM2, APOL6, BRD10, CYP51A1-AS1, POLR1B, PKD2L2, NCKAP1L, ARID3C, PTK2B,
LYN, RRP8, ARHGEF6, MTMR14, C3orf38, MIR1304, ZNF35, ZBTB35, UNC119, ALG13, SATB1, TAF4B, PPP2R3B, INO80B, ITPKB, SH3BP5, PPP1R10, SAMD9, ZBTB49, PACC1, ZNF672, ZC3H6, ATG4B, RBAK-RBAKDN, ZNF546,
RILPL2, AP1G2, MBD4, IRF5, CYLD, ZNF624, DYNLT2, ZNF557, PYGM, EOLA1-DT, ST7-AS2, JAK2, POLR1E, RNASEH2B, PLEKHA8, LUC7L3, N4BP1, TAF7, HSDL2-AS1, IFIT5, SNORD73A, AGK, ATP11B, IFI35, DNAH6,
SNORD35B, HLA-A, ZNF337, POLR1H, CLK2, ZNF100, LOC100506476, USP18, LINC00115, FDPS, ARIH2OS, INHBE, TSPAN33, DCLRE1C, BPTF, ZNF653, ZNF674, APBA3, GTPBP1, ZNF430, LOC100506486, RABL2A, AP4B1-AS1, ZNF148, REC8,
CHMP5, CCDC191, KLLN, HDHD5, ARID1A, RPS10P7, CFP, ZNF782, TSSK4, HNRNPH1, CCT8, SNORD65, NUP62, CDCA7, VRK2, KDM4B, ANKRD24, SNORA1, ZNF227, IDI2-AS1, LOC646999, RAD9B, FBRS, COL9A2, ZSCAN25,
PLEKHM2, NBPF11, RPS28, NLGN3, PPP4R1L, SF3B1, ZNF197, TMEM143, ZBTB11, LSM6, FOXO1, GABPB1, TMEM106A, ZNF726, MYBL2, USPL1, DDX12P, STK4, VAMP2, GTF3C2, PRKAR2A-AS1, PPIP5K2, SMG1P7, MFSD2A, ZNF527,
PPP6R2, BRPF1, RFXAP, LEAP2, MATN1-AS1, BRD2, PPP1R15B, LINC01126, EIF3D, SNORD31, AOC3, DESI2, CCDC163, ZNF581, LCK, SETDB2, UBE2J1, DACT3, DGUOK, TRIM39, TXNDC11, MIR4453HG, PPP1R3E, TMEM267, CCDC71,
ZNF317, CIMIP2B, EPM2A, SDHAF1, CCDC159, TPI1P2, MARCHF9, CREBRF, DEF6, GPR179, SLC37A1, CDK5RAP3, RPL15, SNORA72, CBX6, TDRD7, ZNF473, PI4K2B, PLGRKT, CARS1, FBXO48, USF1, GPR75, ERN1, ELF1,
ACTR1B, TIMM44, ZNF395, C1QTNF3, MIR658, SEC31B, LOC100505716, GCH1, TFDP2, ACAD11, SLC5A3, ARHGEF3, APLF, CREB1, SIAH2, KMT2E-AS1, ACADM, EIF1B, AKAP8L, UFSP1, R3HDM1, DXO, U2AF1L4, SLC25A45, NFKBIA,
SNORA71B, DHX30, LINC00999, CCM2, MCL1, RAD54L2, RPS15, HIC1, CEBPZOS, LOC100288778, PRMT6, LPIN1, NIFK, ZCWPW1, ARAP2, LOC100505870, SNORA50C, WDFY1, MFNG, INTS6, LOC100506753, FOSB, SNX5, BST2, LOC100506458,
FAM76B, BAP1, SNORA5A, FAS, HDAC3, ATP2A3, FAM13B, ZCCHC8, ATPAF1, KIF26B, CPSF4, MAMDC4, NOPCHAP1, APOBEC3C, IKBKE-AS1, GALT, BAZ1A, GPATCH11, GATAD2A, ERAP1, SNORA33, PCED1B, SCAMP5, PCK2, TRAF3,
REST, LYL1, MYBPC2, ATP6V1E2, NKTR, PLAA, GSAP, ATF5, LOC642441, ZNF343, CCDC74A, DCDC2B, ABCA11P, PLCB2, OBI1, MT-TT, SNORA66, CES3, JAZF1, PMS2P4, PDK1, NSUN4, CLPP, C1orf74, ZNF177,
WRN, SKOR1, ZBTB24, CYP51A1, MIR1204, JAK1, CCNG2, FAM86B3P, RELT, ALKBH7, RNF32, SNORD18C, TBC1D3, LBH, AANAT, ALMS1P1, INCA1, LEKR1, ZKSCAN3, ZSCAN16-AS1, RPS25, LOC100293044, OTULIN, PPP3CC, OAZ1,
HSCB, ZNF420, ZNF254, DNAJC21, ARHGDIB, LOC728613, HMGA1P4, SIRT6, PTMA, LOC100506922, QARS, ELK1, MED8, TMED5, CARD8, PI4KAP2, RBM45, STK26, CHST5, SMIM14, ZNF490, IDI1, POC5, FAHD2B, RSL24D1,
HEMK1, SFI1, LRP2BP, CATIP, SEL1L3, STAT5A, ACSS1, TAMM41, AASDH, ZFAT-AS1, DESI1, ZNF775, RASA2, MIR4751, SPATA24

Gene set: EB2
disease: Burkitts lymphoma (B lymphocyte primary) (Cell Line Ontology, CLO_0002873)
